microRNA set: tissue morphogenesis (GO:0048729)
Species: Mus musculus
Database: miEAA, GO Annotations indirect mature

microRNAs (43):
mmu-miR-3082-5p, mmu-miR-1198-5p, mmu-miR-466p-5p, mmu-miR-297a-5p, mmu-miR-1949, mmu-miR-297c-5p, mmu-miR-139-5p, mmu-miR-362-3p, mmu-miR-466f-3p, mmu-miR-15a-5p, mmu-miR-1187, mmu-miR-669n, mmu-miR-324-3p, mmu-miR-669m-3p, mmu-miR-592-5p, mmu-miR-26a-5p, mmu-miR-804, mmu-miR-466a-5p, mmu-miR-3473c, mmu-miR-467f, mmu-miR-541-5p, mmu-miR-466e-5p, mmu-miR-466n-3p, mmu-miR-466n-5p, mmu-miR-301b-3p,
mmu-miR-3091-5p, mmu-miR-27b-3p, mmu-miR-511-3p, mmu-miR-692, mmu-miR-146b-5p, mmu-miR-122-5p, mmu-miR-466i-5p, mmu-miR-1894-5p, mmu-miR-297b-5p, mmu-miR-124-3p, mmu-miR-466d-5p, mmu-miR-466l-5p, mmu-miR-466k, mmu-miR-23b-3p, mmu-miR-24-3p, mmu-miR-466i-3p, mmu-miR-665-3p, mmu-miR-329-3p
